Organism: Danio rerio
Source: Gene Ontology annotations
Aspect: molecular function
Further genes annotated only to more specific terms: 1903
Evidence codes: IEA electronic annotation

Genes annotated directly (3):
- jmjd4 (jumonji domain containing 4): enables, IEA
- oga (O-GlcNAcase): enables, IEA
- thop1 (thimet oligopeptidase 1): enables, IEA

GO term: catalytic activity, acting on a protein
Catalytic activity that acts to modify a protein.
Identifier: GO:0140096
Parent terms: is a catalytic activity
Child terms with annotated genes: peptidyl-prolyl cis-trans isomerase activity (17); protein disulfide isomerase activity (10); protein-glutamine gamma-glutamyltransferase activity (11); ADP-ribosylarginine-[protein] hydrolase activity (1); arginyl-tRNA--protein transferase activity (1); biotin--[biotin carboxyl-carrier protein] ligase activity (1); dolichyl-phosphate-mannose-protein mannosyltransferase activity (5); holocytochrome-c synthase activity (2); peptidylamidoglycolate lyase activity (1); polypeptide N-acetylgalactosaminyltransferase activity (16); protein kinase activity (602); protein-lysine 6-oxidase activity (7); phosphoprotein phosphatase activity (157); dihydrolipoyllysine-residue acetyltransferase activity (1); peptide-methionine (S)-S-oxide reductase activity (2); peptidase activity (460); protein methyltransferase activity (76); protein prenyltransferase activity (2); palmitoyl-(protein) hydrolase activity (10); procollagen-lysine 5-dioxygenase activity (1); protein-tyrosine sulfotransferase activity (1); microtubule severing ATPase activity (6); ubiquitin-like modifier activating enzyme activity (10); protein-disulfide reductase activity (16); protein N-acetylglucosaminyltransferase activity (1); glutaminyl-peptide cyclotransferase activity (3); peptidyl-lysine N6-myristoyltransferase activity (1); deoxyhypusine monooxygenase activity (1); protein-cysteine S-acyltransferase activity (27); protein-phosphatidylethanolamide deconjugating activity (3); ubiquitin-like protein transferase activity (313); protein xylosyltransferase activity (1); peptidyl-proline dioxygenase activity (14); protein lysine deacetylase activity (19); peptide-methionine (R)-S-oxide reductase activity (4); lipoyl(octanoyl) transferase activity (1); peptidyl-cysteine S-nitrosylase activity (1); protein-malonyllysine demalonylase activity (2); peptidyl-histidine dioxygenase activity (3); [protein]-asparagine 3-dioxygenase activity (1); protein deglycase activity (1); protein adenylylhydrolase activity (1); peptide-O-fucosyltransferase activity (3); protein-glucosylgalactosylhydroxylysine glucosidase activity (1); procollagen galactosyltransferase activity (4); protein-glutamine glutaminase activity (1); microtubule plus end polymerase activity (1); peptidyl-aspartic acid 3-dioxygenase activity (2); protein-glycine ligase activity (2); protein-glutamic acid ligase activity (6); protein-N-terminal glutamine amidohydrolase activity (1); peptidyl-lysine 5-dioxygenase activity (1); protein O-acetylglucosaminyltransferase activity (3); [protein]-3-O-(N-acetyl-D-glucosaminyl)-L-serine/L-threonine O-N-acetyl-alpha-D-glucosaminase activity (3); peptidyl-lysine 4-dioxygenase activity (1); peptidyl-arginine 3-dioxygenase activity (1); catalytic activity, acting on a glycoprotein (18); protein N-acyltransferase activity (25); ADP-ribosylserine-[protein] hydrolase activity (1); ADP-ribosylglutamate-[protein] hydrolase activity (2)
